negative regulation of mitochondrial mRNA catabolic process
Sus scrofa, Gene Ontology annotations

Any process that stops, prevents or reduces the frequency, rate or extent of mitochondrial mRNA catabolic process.

Identifier: GO:1905638
Synonyms: down regulation of mitochondrial mRNA catabolic process; down-regulation of mitochondrial mRNA catabolic process; downregulation of mitochondrial mRNA catabolic process
Parent terms: is a negative regulation of mitochondrial RNA catabolic process; is a negative regulation of mRNA catabolic process; is a regulation of mitochondrial mRNA catabolic process
Regulates: negatively regulates mitochondrial mRNA catabolic process
Aspect: biological process
Evidence codes: IEA electronic annotation

Genes annotated directly (2):
- LRPPRC (leucine rich pentatricopeptide repeat containing): involved in, IEA
- SLIRP (SRA stem-loop interacting RNA binding protein): involved in, IEA
